Organism: Homo sapiens
Source: DSigDB
Evidence: text mining of abstracts

Genes named with it (5):
- INS (insulin): PMID 20563867, 22481880, 22772814, 20573856, 23715823, 20818994
- SLC26A3 (solute carrier family 26 member 3): PMID 22268162, 22038175, 19950128, 20706587, 23393186, 22790512
- CDKL2 (cyclin dependent kinase like 2): PMID 24102143, 20851342, 20851342, 22458775, 22458775
- DR1 (down-regulator of transcription 1): PMID 23590002, 20842443, 19995845, 20191046, 21955839, 23661457
- HLA-DRB5 (major histocompatibility complex, class II, DR beta 5): PMID 24355006, 23123178, 22903750, 22866951, 19950128, 22826457

Compound: 5,6-Dichloro-1-beta-D-ribofuranosylbenzimidazole
